microRNA set: negative regulation of histone H3-K9 trimethylation (GO:1900113)
Species: Rattus norvegicus
Database: miEAA, GO Annotations indirect mature

microRNAs (6):
- rno-miR-138-5p
- rno-miR-140-5p
- rno-miR-200a-3p
- rno-miR-34a-5p
- rno-miR-93-5p
- rno-miR-9a-5p
